# chemical compound accumulation: increased (ergosteryl ester)

Organism: Saccharomyces cerevisiae S288C
Source: Saccharomyces Genome Database phenotype annotations

Genes whose perturbation gives this phenotype (6):
- HMG1 (hydroxymethylglutaryl-CoA reductase (NADPH) HMG1): overexpression, classical genetics, increase in the proportion of ergosteryl ester, a storage lipid PMID:37154843
- YEH2 (sterol esterase): null, classical genetics, ratio of ergosteryl esters to free ergosterol is increased more than 3-fold compared with wild type PMID:21621788
- ICE2 (Ice2p): null, classical genetics PMID:34617598
- TGL1 (sterol esterase): null, classical genetics, ratio of ergosteryl esters to free ergosterol is increased about 6-fold compared with wild type PMID:21621788
- NDC1 (Ndc1p): overexpression, classical genetics, increase in the proportion of ergosteryl ester, a storage lipid PMID:37154843
- YEH1 (sterol esterase): null, classical genetics PMID:19111628

Parent terms: is a chemical compound accumulation: increased
